ZNF480 (zinc finger protein 480)
Homo sapiens, ChEA3 tissue library, circulatory

Content: genes co-expressed with the factor in samples of this tissue

Co-expressed genes (300):
CCDC122, CFAP69, RPAP2, ZSCAN30, NOPCHAP1, RP11-749H20.3, ATP10B, CYP46A1, NEDD4, ZDHHC15, ZNF37A, TPH2, AP002962.1, NXNL2, TRAPPC3L, MIPOL1, CLN5, INTU, BLOC1S6, POTEC, KIAA1328, HTN1, FRK, KPNA5, TMEM45A,
TAC4, ZNF280D, ABO, FGF13, KCNV1, ORC4, FAM241A, ZNF471, SPATA6L, PRDM5, EFCAB6, LECT2, ATP9B, POU5F2, MTRFR, EFHC1, WDPCP, ASB4, CCDC169, FAM228B, DDHD1, TMEM212, EPPIN, NUDT16L2P, PCDHA4,
TMC2, FSIP2, CYP4F11, STK3, ODF2L, XRCC2, DIP2C-AS1, CYSLTR1, TEX35, STK33, CCDC171, ANKLE1, SPTLC3, ZNF233, BMS1P1, FCRL5, ADAM32, SHISA9, CCDC144A, ASTN2, ZC3H11D, GALR1, ZNF529, PGBD2, ZNF670-ZNF695,
TEX9, TBC1D8B, RP11-455G16.1, LCLAT1, CCDC125, MUC20, MORC4, SRD5A1, EYS, PUS7L, FBXO15, FTO, OPHN1, UBN2, LHFPL5, UTS2B, ACSM2A, CDKL5, ABCC9, PPM1A, LINC02898, GRIA1, MBD5, PARP15, TMEM182,
SFT2D2, SHPRH, POLR1HASP, SZT2, AP3B2, DELEC1, RP11-47I22.4, KANSL1L, CTD-2554C21.2, DYNAP, ZNF44, AL023806.1, IGFL4, SCART1, SYCP1, CD180, DPY19L2P2, RP11-536C10.3, CAPS2, ADAMTSL3, LASP1NB, MAGI2, SERPINA10, FAM47E, CARINH,
MGAT4C, CCDC144BP, NHLRC2, KLF8, TPRXL, CCDC148, RP5-1021I20.4, TIGD1, CCDC30, ZNF154, GUCY1A2, ADH4, L2HGDH, EFCAB13, B3GAT1, ZNF37BP, RP11-453N18.1, AKR1B15, C4BPB, PTGR2, AC024560.3, UNC80, CYB5R4, VNN3P, RDH16,
ZNF91, PHC3, SOX5, RP11-504P24.3, SPATA6, SPEF2, HELB, HTN3, RP11-153M7.3, LRRTM2, RP11-646I6.3, N4BP2L2, RP11-33B1.1, ZNF347, MKLN1, RP11-526A4.1, OLA1P3, ACSBG1, INO80D, USF3, GOLGA2P5, PURA, SPP2, IQCF3, RP11-358D17.1,
BCLAF3, RCOR3, RGMA, RPS4XP5, GLIPR1L2, CTD-2311M21.2, GPR155, ZNF506, ERVW-1, ARID1B, RNPC3, KLRD1, ZBTB20, NPAP1, ZNF736, ZNF680, UGT1A7, SHC4, ANKRD36BP2, KIAA2012, RP11-1023L17.1, ZNF546, PLEKHA5, CYB5R5, ZEB2,
ZNF441, TTC34, NFX1, SSBP2, ZBTB37, ASB3, FAR2P2, APOL4, LPP, RASEF, BAZ2B, POU2F1, FAM135A, LNPEP, HLA-L, ZNF445, HEYL, DPH6, MYSM1, GLB1L3, RP11-124L9.2, CFLAR, SYN3, PGM5P2, ATAD2B,
SMIM8, ZBTB44, SMAD2, EFCAB3, NUFIP2, A2M, ZNF264, ASPA, GADL1, TBC1D32, CECR7, AGO3, ALG10B, JAM2, CFL1P1, AC073333.1, ARHGAP15, ZNF708, PATE4, SLMAP, ZNF562, ZNF638, SYT15, SOX6, ZMYM6,
RP11-9J18.1, RP11-308D16.2, KIAA0825, DTWD2, PIAS1, PPP2R2B, PTBP2, PTAR1, ZNF519, TBL1XR1, CCDC83, TRMT9B, B4GALNT2, PPM1L, HIPK3, MYOM3, OR11A1, CLEC4E, HECTD2, C4orf36, MTO1, GAS7, KMT2C, COL28A1, CCDC66,
SPARCL1, GAB1, KCNJ13, SLC35A3, GABPB2, PPIP5K2, RP11-226E21.4, TMEM229B, ASCC1, KCNB1, OMG, AC008072.1, UNC13C, MTND4P32, ZDHHC17, GOLGA2P11, RGSL1, PDE6A, MTND5P26, RP11-386I23.1, GK5, SULT1C5P, ZNF431, KRABD5, SREK1
